da (daughterless)
Drosophila melanogaster, GTRD 18.06

Method: at least one ChIP-seq meta-cluster of the factor in the promoter, -1000 to +100 bp from the transcription start site

Bound genes (178):
Lon, Gprk2, RpL31, CG1888, Regnase-1, CenG1A, lncRNA:CR31840, CG44286, snoRNA:Or-CD11c, lncRNA:CR44773, Dref, InR, sick, Elp5, l(2)gd1, CG33169, CG17896, ush, ph-p, Ugalt, RpL24, CG2993, mRpL41, Spec2, Nacalpha,
CG31789, snoRNA:Or-aca5, larp, Coq4, CG2017, CG3009, Pal1, Chro, CHMP2B, Atat, CG8132, Ptpmeg2, Ripalpha, eIF1, CG3437, CG12643, RasGAP1, snoRNA:Me28S-U2134b, CG9004, CG8079, mir-4981, Dpit47, CG8788, SLIRP2, CG14610,
snoRNA:Or-CD11a, Mnat9, RpL13A, snoRNA:Me28S-A982a, mRpS10, Pex11ab, PIG-F, RpL37A, CG14100, TRAM, CG2656, snoRNA:Or-CD11b, MFS10, CG11309, mRpL23, CG6966, l(3)73Ah, CG1275, eEF1gamma, CG12929, CG8320, l(1)G0320, snoRNA:Psi28S-3327a, RpS10b, Nup37,
lncRNA:CR31044, oc, CG1607, Lk6, CG13896, lncRNA:CR44667, cpo, RpL7, CG18549, nvy, RpS28b, Reps, Tom, Mkk4, snoRNA:Me28S-A1322, sgll, Dph4, yps, RpS21, CG13501, msn, Adk2, snoRNA:U49:66Db, RpL28, CG3764,
CG13921, Adck1, CG32176, RpL34b, gish, Setd3, moody, alc, RpS27, PNPase, snoRNA:Me28S-A774a, CG15120, Sox14, pds5, lncRNA:CR43644, CG10413, Alg3, snoRNA:Psi28S-2949, RpL8, snoRNA:Me28S-G3255a, snoRNA:U49:66Da, HmgZ, FBgn0036999, asRNA:CR44512, RpL13,
sp3, CG1792, Art3, MED30, eIF6, CG33170, CG17778, sktl, Uhg4, bcd, bgcn, lncRNA:CR44810, insc, Ssl1, Mppe, hpo, Pdrg1, Ccz1, Polr2F, Mtl, CG14762, CG3104, CG5611, Rev1, snoRNA:Me28S-U2134a,
CG2246, Shc, eEF1alpha1, CG3552, eIF2Bbeta, CG5098, E23, asRNA:CR45928, CG4586, asRNA:CR45895, Boot, FBgn0260441, RabGGTa, lncRNA:CR46258, RpL14, Tcs5, RpS4, CG5757, lncRNA:CR42794, CG7632, chn, frc, sls, mRpS23, E(spl)m3-HLH,
Nelf-E, px, snoRNA:Me28S-A774b
